Organism: Homo sapiens
Source: Harmonizome dataset DISEASES Text-mining Gene-Disease Association Evidence Scores
Set type: disease
Association: gene-disease associations from automated text-mining of biomedical literature
Measurement: association by text-mining

Genes (304):
SAG RBP3 MRAP CD4 TNFRSF1B HLA-B TNF HLA-C NOD2 ACE HLA-A ICAM1 CD79A RCVRN CCL2 CTLA4 ALB IL1RN LYZ IL10 CYP11B1 CRP NDEL1 HLA-E RLBP1
TLR4 GJB6 FOXP3 EDA IL1B IL2RA IL1A IL17A IL6 IL2 RHO CAPN5 MINK1 CXCL10 CCL5 PHB2 TGFB2 VEGFA IL27 TGFB1 CCR5 MBP MICA CD80 NELFCD
TSPO SOCS5 TLR2 LTV1 SOCS1 CD68 PDC CCR2 CREG1 WDR11 CXCR3 IFNA1 TNFRSF1A B2M CD69 CXCL9 SOD2 AIF1 HLA-DRB1 CRYAA HVCN1 CXCL8 UACA C4B TECPR2
HLA-DPB1 MYD88 CRYBB2 NLRP3 MPO HSPD1 SPG7 HLA-DQA1 CRYBB1 DEF6 MC5R HNRNPH3 HACL2 SRP72 DYNLT1 FASLG ITGAM TRIB2 SELE CXCR1 CCL4 CDR2L PLA2G15 LTA CABIN1
MIF CD276 VCAM1 BLTP1 TLR3 PTGS2 STAT3 ITGAL SELP DEK CCL3 TRIM39-RPP21 SELPLG SOCS3 H3-7 GALM OTUD4 RNF39 PPP1R11 H3-3A H3-3B TRAF5 RNF216 PGLYRP4 IL23R
OTUD4P1 NDUFB9 TJP1 TRIM39 TLN1 KLHL27 PTPN22 CD22 CAPZB VIP SELL OR10K2 IL16 CX3CR1 IRAK1BP1 CISH KCNJ10 IL4 IL12RB2 CSF2 CCL11 PGLYRP2 NCAM1 OAT SERPINA1
SIRPB1 CXCL11 SLC44A2 ICOSLG STAT1 DPYSL5 MEFV ITGA4 HBZ RAI14 GPX1 CRYAB IL23A TIAL1 PGLYRP3 RPE65 GPX5 CD44 CD86 GPX4 CCL13 PRG2 POMC GRK1 TYR
KLRD1 CRYGS KIR3DL3 COTL1 CCL22 EDIL3 FUS CXCL6 CLEC5A VIL1 CCR1 PRTN3 ANO6 PLA2G1B CIAO1 CHRDL2 TCHH CD40 RBMS2 CFH HEYL OCLN ADORA3 HLA-DRB4 PSG5
CXCL12 IL21R TNFRSF18 TNFAIP3 IGLL5 EXTL3 SOCS6 CAT CXCR5 B4GALNT2 CRYM H1-0 PTPN12 STUB1 PTPRK PMEL PTPRD PLAT NR3C1 TBX21 PSIP1 MDH2 SWAP70 C3 DSC1
PITPNM1 SRPRA MBD5 CCNE1 PRRT2 MFF LPIN1 FLAD1 ACOT13 SYCN DHX9 MIRLET7E HLA-DRB5 CA7 SERPINB9 IK GZMA UCHL1 USH2A CA8 PKD2 PPA1 BRDT IVD AHR
B3GAT1 HSPA8 CLIC1 DR1 HSPB1 PRRC2A WDFY2 DHCR7 CD163 SPART SCYL1 IL2RB NDUFA5 DAND5 PTGFR PRDX4 ANXA3 CCL4L2 CCL4L1 CCL19 PDIA3 GRB7 HLA-DQA2 TIMP4 BBS2
HHAT MID2 HSPA1B ABCA4 OR10R2 NME1 TNFRSF21 PROCR CD59 SRCIN1 DNTT CCL17 MOG P4HB MLLT1 MUC5B CCR7 LTF EPHA4 CD27 GFAP KRT8 MLANA HSPA1A APOH
LY96 CD7 PTPN11 CYP2R1

Set: uveitis
